patent ductus arteriosus
Homo sapiens, Alliance of Genome Resources disease annotations

A congenital heart defect characterized by the persistent opening of fetal DUCTUS ARTERIOSUS that connects the PULMONARY ARTERY to the descending aorta (AORTA, DESCENDING) allowing unoxygenated blood to bypass the lung and flow to the PLACENTA. Normally, the ductus is closed shortly after birth.

Identifier: DOID:13832
Synonyms: patency of the ductus arteriosus; PATENT DUCTUS ARTERIOSUS 1; patent ductus arteriosus familial; patent ductus botalli; PDA; PDA1
Parent terms: is a congenital heart disease
Child terms with annotated genes: Fontaine progeroid syndrome (1); Char syndrome (1)
Evidence codes: IAGP association of genotype and phenotype; IEA electronic annotation

Associated genes (15):
- ACTL7A (actin like 7A): implicated via orthology, IEA based on ACT1 (Sce)
- ACTC1 (actin alpha cardiac muscle 1): implicated via orthology, IEA based on ACT1 (Sce)
- PTGIS (prostaglandin I2 synthase): implicated, IAGP PMID:19336370
- ACTG2 (actin gamma 2, smooth muscle): implicated via orthology, IEA based on ACT1 (Sce)
- TFAP2B (transcription factor AP-2 beta): implicated via orthology, IEA based on Tfap2b (Mmu) | implicated, IAGP; IAGP PMID:10802654
- ACTB (actin beta): implicated via orthology, IEA based on ACT1 (Sce)
- MYOCD (myocardin): implicated via orthology, IEA based on Myocd (Mmu)
- MYH11 (myosin heavy chain 11): implicated, IAGP PMID:16444274; IAGP PMID:27418595
- PRDM6 (PR/SET domain 6): implicated, IAGP
- SOX17 (SRY-box transcription factor 17): implicated, IAGP PMID:33794346
- ACTG1 (actin gamma 1): implicated via orthology, IEA based on ACT1 (Sce)
- ACTBL2 (actin beta like 2): implicated via orthology, IEA based on ACT1 (Sce)
- POTEKP (POTE ankyrin domain family member K, pseudogene): implicated via orthology, IEA based on ACT1 (Sce)
- ACTA1 (actin alpha 1, skeletal muscle): implicated via orthology, IEA based on ACT1 (Sce)
- ACTA2 (actin alpha 2, smooth muscle): implicated via orthology, IEA based on ACT1 (Sce)

Further genes annotated to more specific terms (1):
SLC25A24
